# cellular hyperosmotic response

Organism: Candida dubliniensis CD36
Source: Gene Ontology annotations
Aspect: biological process
Evidence codes: IEA electronic annotation

Any process that results in a change in state or activity of a cell (in terms of movement, secretion, enzyme production, gene expression, etc.) as a result of detection of, or exposure to, a hyperosmotic environment, i.e. an environment with a higher concentration of solutes than the organism or cell.

Genes annotated directly (1):
- FLC2 (flavin adenine dinucleotide transporter): acts upstream of or within, IEA

Identifier: GO:0071474
Synonyms: cellular HOG response; cellular hypertonic response; cellular response to hypertonicity
Parent terms: is a hyperosmotic response; is a cellular response to osmotic stress
